ABprappa
Caenorhabditis elegans, WormBase anatomy annotations

embryonic cell

Identifier: WBbt:0006269
Parent terms: is a embryonic cell

Genes expressed here (5):
- egl-18 (Putative transcription factor egl-18): WBPaper00004833
- elt-6 (Transcription factor elt-6): WBPaper00004833
- hcp-3 (Histone H3-like centromeric protein hcp-3): uncertain, WBPaper00005281
- hlh-2 (Helix-loop-helix protein hlh-2): WBPaper00002826
- ten-1 (EGF-like domain-containing protein;Teneurin-1;Tox-GHH domain-containing protein): WBPaper00025239

Genes expressed here: WBPaper00040986 (34):
die-1, cnd-1, T22C8.3, C25D7.10, lin-13, mml-1, aptf-4, mir-57, hsp-3, lsy-27, sup-37, myrf-2, B0310.2, swsn-7, hmg-1.2, hlh-26, tlp-1, attf-2, isw-1, lin-1, sdc-2, nob-1, sdz-28, fkh-4, egl-27,
tbx-11, pax-3, nhr-2, F16B12.6, mep-1, nfyb-1, pes-1, ceh-43, ZK185.1
